Organism: Homo sapiens
Source: Harmonizome dataset DisGeNET Gene-Disease Associations
Set type: disease
Association: gene-disease associations curated from genetic association studies
Measurement: genetic association by data aggregation from genome-wide association and other genetic association studies

Genes (205):
ABL1, ACE, ACE2, ACSM3, ADM, AK6, AKR1C4, AKT1, ANXA5, APOA1, AR, ARG2, ARSA, ASXL1, ATXN3, BAK1, BAX, BCL2, BCL2L1, BCL2L2, BCL2L2-PABPN1, BCOR, BCR, BDNF, BID,
BNIP3L, CALB2, CALR, CASP9, CBL, CCND1, CD14, CD177, CD34, CD63, CD69, CDH13, CHEK2, CHI3L1, CHIT1, CISH, CNTNAP1, CPB1, CRP, CSF2, CSF3R, CTNNB1, CXCL1, CXCL12, CXCL8,
CXCR1, CXCR2, CXCR4, CYGB, DAAM1, DERL1, DKK1, DKK3, DLK1, EDN1, EPO, EPOR, ERCC2, EVPL, EZH2, F2, F3, F5, FANCB, FASLG, FCGR2A, FGF2, FIP1L1, FLI1, FLII,
FLT1, G6PD, GATA1, GDF15, GGT1, GGTLC3, H2AX, HAMP, HAVCR2, HBS1L, HDAC11, HDAC6, HDAC9, HFE, HIF1A, HLA-B, HMGA2, HPSE, HSPA4, IDH1, IDH2, IFI27, IFNA1, IFNA13, IFNA2,
IFNG, IGF1, IGF2, IGH, IL10, IL22, IL3, IL37, IL6, IL6ST, ITGA2B, ITGAM, ITGB2, ITGB3, JAK1, JAK2, KIT, LCN2, LDHA, LDHC, LGALS3, LIG3, LRPPRC, MCAM, MDM2,
MFGE8, MLIP, MMP2, MMP9, MPL, MT-CO1, MTHFR, MTUS1, MTUS2, MVD, MYB, MYC, MYOM2, NAAA, NFATC2, NFE2, NLRP3, NOS3, NR3C1, NRAS, NTRK1, PAEP, PCNA, PDGFA, PDGFB,
PDGFRA, PGF, PIAS3, PRAM1, PRB1, PROC, PROS1, PTGS1, PTOV1, PTX3, QTRT1, RABGEF1, RAP1A, RARS1, REN, RUNX1T1, S100A12, S100A8, S100A9, SELE, SELENOP, SELP, SERPIND1, SERPINE1, SESN2,
SETD2, SF3B1, SH2B3, SLC14A1, SLC14A2, SMAD4, SOAT1, SOCS1, SOCS2, SOCS3, SPP1, SRSF2, STAT1, STAT3, STAT5A, STAT5B, TERF2IP, TERT, TET2, TFPI, TGFB1, THBS1, THPO, TLR4, TP53,
U2AF1, UCP2, USP14, VEGFA, WDR4

Set: Thrombocythemia, Essential
Link: https://www.disgenet.org/browser/0/1/0/C0040028
